Organism: Mus musculus
Source: Gene Ontology annotations
Aspect: biological process
Evidence codes: IBA biological aspect of ancestor; IEA electronic annotation; IMP mutant phenotype; ISO sequence orthology; ISS sequence or structural similarity

Genes annotated directly (3):
- Bpifa1 (BPI fold containing family A, member 1): involved in, IMP PMID:23499554; IBA; IEA; ISO
- Bpifa5 (BPI fold containing family A, member 5): involved in, IBA; ISO
- Ltf (lactotransferrin): involved in, ISS; IEA; ISO

GO term: negative regulation of single-species biofilm formation in or on host organism
Any process that stops, prevents or reduces the frequency, rate or extent of single-species biofilm formation in or on host organism.
Identifier: GO:1900229
Synonyms: down regulation of single-species biofilm formation in or on host organism; down-regulation of single-species biofilm formation in or on host organism; downregulation of single-species biofilm formation in or on host organism
Parent terms: is a negative regulation of single-species biofilm formation; is a regulation of single-species biofilm formation in or on host organism
Regulates: negatively regulates single-species biofilm formation in or on host organism
